Pentoxifylline
Homo sapiens, Harmonizome dataset CTD Gene-Chemical Interactions

Link: http://ctdbase.org/detail.go?type=chem&acc=D010431
Set type: chemical
Association: gene-chemical associations by manual literature curation
Measurement: association by literature curation

Genes (49):
- ACHE (acetylcholinesterase (Yt blood group))
- ACTA2 (actin alpha 2, smooth muscle)
- BCL2L1 (BCL2 like 1)
- BID (BH3 interacting domain death agonist)
- BIRC2 (baculoviral IAP repeat containing 2)
- BIRC3 (baculoviral IAP repeat containing 3)
- BRAF (B-Raf proto-oncogene, serine/threonine kinase)
- CASP3 (caspase 3)
- CASP8 (caspase 8)
- CASP9 (caspase 9)
- CAT (catalase)
- CCL2 (C-C motif chemokine ligand 2)
- CCNA2 (cyclin A2)
- CCNB1 (cyclin B1)
- CD69 (CD69 molecule)
- CDK1 (cyclin dependent kinase 1)
- CDK2 (cyclin dependent kinase 2)
- CDKN1B (cyclin dependent kinase inhibitor 1B)
- CFLAR (CASP8 and FADD like apoptosis regulator)
- COL3A1 (collagen type III alpha 1 chain)
- CRP (C-reactive protein)
- CXCL2 (C-X-C motif chemokine ligand 2)
- CYCS (cytochrome c, somatic)
- CYP1A2 (cytochrome P450 family 1 subfamily A member 2)
- FAS (Fas cell surface death receptor)
- IL10 (interleukin 10)
- IL1B (interleukin 1 beta)
- IL2RA (interleukin 2 receptor subunit alpha)
- IL6 (interleukin 6)
- MAPK1 (mitogen-activated protein kinase 1)
- MAPK3 (mitogen-activated protein kinase 3)
- MAPK8 (mitogen-activated protein kinase 8)
- MAPK9 (mitogen-activated protein kinase 9)
- MPO (myeloperoxidase)
- NFKB1 (nuclear factor kappa B subunit 1)
- NFKBIA (NFKB inhibitor alpha)
- NOS2 (nitric oxide synthase 2)
- NPPB (natriuretic peptide B)
- PARP1 (poly(ADP-ribose) polymerase 1)
- PRF1 (perforin 1)
- PTGS2 (prostaglandin-endoperoxide synthase 2)
- RAP1B (RAP1B, member of RAS oncogene family)
- RELA (RELA proto-oncogene, NF-kB subunit)
- SERPINE1 (serpin family E member 1)
- TNF (tumor necrosis factor)
- TNFRSF10A (TNF receptor superfamily member 10a)
- TNFRSF10B (TNF receptor superfamily member 10b)
- TNFSF10 (TNF superfamily member 10)
- XIAP (X-linked inhibitor of apoptosis)
